mitochondrial genome maintenance (GO:0000002)
Mus musculus, miEAA, GO Annotations indirect mature

microRNAs (68):
mmu-miR-105 mmu-miR-1195 mmu-miR-1197-3p mmu-miR-129-1-3p mmu-miR-129-2-3p mmu-miR-129-5p mmu-miR-139-5p mmu-miR-150-5p mmu-miR-155-5p mmu-miR-17-5p mmu-miR-1906 mmu-miR-1912-3p mmu-miR-1952 mmu-miR-1a-3p mmu-miR-223-3p mmu-miR-291a-3p mmu-miR-294-3p mmu-miR-295-3p mmu-miR-297b-3p mmu-miR-29b-3p mmu-miR-29c-3p mmu-miR-300-3p mmu-miR-302a-3p mmu-miR-302b-3p mmu-miR-302d-3p
mmu-miR-3064-5p mmu-miR-3067-5p mmu-miR-3082-5p mmu-miR-3085-3p mmu-miR-3087-3p mmu-miR-3089-5p mmu-miR-3097-3p mmu-miR-30e-5p mmu-miR-3101-5p mmu-miR-3110-5p mmu-miR-329-3p mmu-miR-340-5p mmu-miR-342-3p mmu-miR-3470b mmu-miR-3473c mmu-miR-362-3p mmu-miR-362-5p mmu-miR-425-5p mmu-miR-451a mmu-miR-452-5p mmu-miR-466a-3p mmu-miR-466d-3p mmu-miR-466e-3p mmu-miR-466f-3p mmu-miR-466g
mmu-miR-466i-3p mmu-miR-466m-3p mmu-miR-466o-3p mmu-miR-467g mmu-miR-509-5p mmu-miR-5113 mmu-miR-5125 mmu-miR-5127 mmu-miR-5135 mmu-miR-665-3p mmu-miR-677-5p mmu-miR-692 mmu-miR-717 mmu-miR-742-3p mmu-miR-759 mmu-miR-804 mmu-miR-877-5p mmu-miR-9-5p
